ATP-dependent protein-DNA complex displacement activity
Candida parapsilosis CDC317, Gene Ontology annotations

An activity that displaces proteins or protein complexes from DNA, sometimes in a 'wire stripping' fashion, driven by ATP hydrolysis.

Identifier: GO:0061995
Parent terms: is a ATP-dependent protein-DNA unloader activity
Aspect: molecular function
Evidence codes: IEA electronic annotation

Genes annotated directly (2):
- CPAR2_402350 (translocase): enables, IEA
- PIF1 (DNA helicase): enables, IEA
